negative regulation of cellular component organization
Macaca mulatta, Gene Ontology annotations

Any process that stops, prevents, or reduces the frequency, rate or extent of a process involved in the formation, arrangement of constituent parts, or disassembly of cell structures, including the plasma membrane and any external encapsulating structures such as the cell wall and cell envelope.

Identifier: GO:0051129
Synonyms: down regulation of cell organization; down-regulation of cell organization; downregulation of cell organization
Parent terms: is a negative regulation of cellular process; is a regulation of cellular component organization
Regulates: negatively regulates cellular component organization
Child terms with annotated genes: negative regulation of organelle organization (247); negative regulation of very-low-density lipoprotein particle remodeling (4); negative regulation of protein-containing complex assembly (96); negative regulation of cell projection organization (85); negative regulation of syncytium formation by plasma membrane fusion (5); negative regulation of plasma lipoprotein oxidation (2); negative regulation of protein-containing complex disassembly (62); negative regulation of endocytosis (34); negative regulation of inclusion body assembly (7); negative regulation of cell-substrate junction organization (14); negative regulation of cell junction assembly (23); negative regulation of supramolecular fiber organization (114); negative regulation of extracellular matrix organization (12); negative regulation of adherens junction organization (2); negative regulation of membrane tubulation (2); negative regulation of fusion of virus membrane with host plasma membrane (1); negative regulation of t-circle formation (3); negative regulation of membrane invagination (1); negative regulation of chromatin organization (12); negative regulation of synapse organization (7); negative regulation of barbed-end actin filament capping (3)
Aspect: biological process
Further genes annotated only to more specific terms: 459
Evidence codes: IEA electronic annotation

Genes annotated directly: involved in, IEA (6):
PTEN, CORO1C, CORO1A, HDAC6, CORO6, CORO1B
